Organism: Homo sapiens
Source: Enrichr library PFOCR Pathways 2023
Set type: genes read from a pathway figure of a published paper
Resource: https://pfocr.wikipathways.org/

Genes (20):
AKR1C1, AKR1C18, AKR1C2, AKR1C21, AKR1C3, CYP11A1, CYP17A1, CYP19A1, CYP7B1, HSD17B2, HSD17B3, HSD3B1, HSD3B2, HSD3B3, HSD3B6, SRD5A1, STS, UGT2B1, UGT2B15, UGT2B17

Gene set: PMC2474812 F1
Study: PMC2474812
